Set: GOBP_REGULATION_OF_UBIQUITIN_DEPENDENT_PROTEIN_CATABOLIC_PROCESS
Species: Homo sapiens
Database: MSigDB 2026.2.Hs, GO biological process
Description: regulation of ubiquitin-dependent protein catabolic process
Exact source: GO:2000058

Members (163):
AKT1, ARAF, ARHGAP5-AS1, ATXN3, AXIN1, AXIN2, BAG5, BAG6, BBS7, BCAP29, BCAP31, CAMLG, CAV3, CBFA2T3, CBX4, CCAR2, CCDC22, CCDC6, CDC20, CDC20B, CDK1, CDK2, CDKN2A, CEBPA, CLU,
COMMD1, COP1, CSNK1A1, CSNK1D, CSNK1E, CSNK2A1, CSNK2A2, CSNK2B, DAB2, DDA1, DDRGK1, DESI1, DET1, DMWD, DNAJB2, DVL1, EGF, EIF3H, ELOB, FBXO32, FBXW7, FBXW8, FHIT, FOXF2, FZR1,
GABARAP, GIPC1, GLMN, GNA12, GSK3A, GSK3B, HAMP, HECTD1, HERPUD1, HFE, HIPK2, HSP90AB1, HSPA1A, HSPA1B, HSPBP1, IKBKG, KAT2A, KAT2B, KEAP1, KLHL40, L3MBTL3, LAPTM5, LATS1, LRRK2, MAP1A,
MAPK9, MDM2, MTOR, N4BP1, NFE2L2, NKD2, NOP53, NUB1, OGT, PABIR1, PABIR2, PABIR3, PANO1, PAQR3, PARK7, PDCL3, PHF20L1, PIAS1, PLK1, PLK3, PML, PRICKLE1, PRKN, PRMT6, PSEN1,
PSMD10, PTEN, PTK2, PTK2B, PYHIN1, QRICH2, RACK1, RAD23A, RAD23B, RBX1, RCHY1, RFPL1, RNF139, RNF180, RPL11, RPL23, RPL5, RPS7, RYBP, SET, SGTA, SH3RF2, SIRT1, SIRT2, SIRT6,
SMAD7, SMURF1, SOCS4, SOCS5, STK33, STUB1, STYX, SUMO1, SUMO2, TAF1, TAF9, TF, TGFB1I1, TLK2, TRAF7, TRIB1, TRIB2, TRIB3, TRIM39, TTC36, UBE3A, UBQLN4, UBXN1, UCHL5, UFL1,
USP14, USP26, USP38, USP5, USP7, USP9X, VCP, WAC, WDR20, XPO1, ZER1, ZNF418, ZYG11B
